N-acetylgalactosaminyl-proteoglycan 3-beta-glucuronosyltransferase activity
Bos taurus, Gene Ontology annotations

Catalysis of the reaction: N-acetyl-beta-D-galactosaminyl-(1,4)-beta-D-glucuronosyl-proteoglycan + UDP-alpha-D-glucuronate = beta-D-glucuronosyl-(1,3)-N-acetyl-beta-D-galactosaminyl-(1,4)-beta-D-glucuronosyl-proteoglycan + UDP.

Identifier: GO:0050510
Synonyms: N-acetylgalactosaminyl-proteoglycan 3-b-glucuronosyltransferase activity
Parent terms: is a glucuronosyltransferase activity
Aspect: molecular function
Evidence codes: IBA biological aspect of ancestor; IEA electronic annotation

Genes annotated directly (4):
- CHPF (chondroitin polymerizing factor): enables, IEA
- CHPF2 (chondroitin polymerizing factor 2): enables, IEA
- CHSY1 (chondroitin sulfate synthase 1): enables, IBA; IEA
- CHSY3 (chondroitin sulfate synthase 3): enables, IBA; IEA
